# mechanosensitive monoatomic cation channel activity

Organism: Canis lupus familiaris
Source: Gene Ontology annotations
Aspect: molecular function
Evidence codes: IBA biological aspect of ancestor; IEA electronic annotation

Enables the transmembrane transfer of a monoatomic cation by a channel that opens in response to a mechanical stress.

Genes annotated directly (2):
- TMEM150C (transmembrane protein 150C): enables, IEA
- PIEZO1 (piezo type mechanosensitive ion channel component 1): enables, IBA; IEA

Further genes annotated to more specific terms (5):
- KCNK4 (potassium two pore domain channel subfamily K member 4)
- NALF1 (NALCN channel auxiliary factor 1)
- NALF2 (NALCN channel auxiliary factor 2)
- TRPV4 (transient receptor potential cation channel subfamily V member 4)
- KCNK10 (potassium two pore domain channel subfamily K member 10)

Identifier: GO:0140135
Synonyms: mechanically-gated cation channel activity
Parent terms: is a monoatomic cation channel activity; is a mechanosensitive monoatomic ion channel activity
Child terms with annotated genes: stretch-activated, monoatomic cation-selective, calcium channel activity (3); mechanosensitive potassium channel activity (2)
